MP:0001152 Leydig cell hyperplasia
Mus musculus, Enrichr library MGI Mammalian Phenotype 2017

Set type: genes associated with a phenotype

Genes (41):
- Amh (anti-Mullerian hormone)
- Amhr2 (anti-Mullerian hormone type 2 receptor)
- Ar (androgen receptor)
- Aspm (abnormal spindle microtubule assembly)
- Bcl2l2 (BCL2-like 2)
- Bmp8b (bone morphogenetic protein 8b)
- Cdk4 (cyclin dependent kinase 4)
- Cdkn2c (cyclin dependent kinase inhibitor 2C)
- Clcn2 (chloride channel, voltage-sensitive 2)
- Cnot7 (CCR4-NOT transcription complex, subunit 7)
- Cyp19a1 (cytochrome P450, family 19, subfamily a, polypeptide 1)
- Dhh (desert hedgehog)
- E2f1 (E2F transcription factor 1)
- E2f6 (E2F transcription factor 6)
- Egr4 (early growth response 4)
- Fanca (Fanconi anemia, complementation group A)
- Fancg (Fanconi anemia, complementation group G)
- Fancm (Fanconi anemia, complementation group M)
- Ing2 (inhibitor of growth family, member 2)
- Kif18a (kinesin family member 18A)
- Kit (Kit proto-oncogene receptor tyrosine kinase)
- Kitl (kit ligand)
- Lhcgr (luteinizing hormone/choriogonadotropin receptor)
- Mad2l2 (MAD2 mitotic arrest deficient-like 2)
- Map7 (microtubule-associated protein 7)
- Men1 (multiple endocrine neoplasia 1)
- Nr0b1 (nuclear receptor subfamily 0, group B, member 1)
- Nr5a1 (nuclear receptor subfamily 5, group A, member 1)
- Patz1 (POZ (BTB) and AT hook containing zinc finger 1)
- Ptdss2 (phosphatidylserine synthase 2)
- PTPRVP
- Rfx2 (regulatory factor X, 2 (influences HLA class II expression))
- Safb (scaffold attachment factor B)
- Star (steroidogenic acute regulatory protein)
- Sult1e1 (sulfotransferase family 1E, member 1)
- Taf4b (TATA-box binding protein associated factor 4b)
- Trim37 (tripartite motif-containing 37)
- Tsc22d3 (TSC22 domain family, member 3)
- Wwox (WW domain-containing oxidoreductase)
- Xpa (xeroderma pigmentosum, complementation group A)
- Zbtb16 (zinc finger and BTB domain containing 16)
